# photoreceptor cell differentiation (GO:0046530)

Organism: Drosophila melanogaster
Source: FlyEnrichr library GO Biological Process GeneRIF Predicted zscore
Set type: genes predicted for the term from their co-expression with genes already linked to it

Genes (46):
- 18w (18 wheeler)
- Acn (Acinus)
- bowl (brother of odd with entrails limited)
- Cad99C (Cadherin 99C)
- Chro (Chromator)
- ci (cubitus interruptus)
- Cirl (Calcium-independent receptor for alpha-latrotoxin)
- CtBP (C-terminal Binding Protein)
- DCP2 (Decapping protein 2)
- disp (dispatched)
- dlp (dally-like)
- ds (dachsous)
- ec (echinus)
- ed (echinoid)
- fj (four-jointed)
- ft (fat)
- fz (frizzled)
- gukh (GUK-holder)
- ihog (interference hedgehog)
- Inx2 (Innexin 2)
- Inx3 (Innexin 3)
- jumu (jumeau)
- klar (klarsicht)
- kug (kugelei)
- Nipped-A (Nipped-A)
- Nrx-IV (Neurexin IV)
- pk (prickle)
- PlexB (Plexin B)
- pod1 (pod1 coronin)
- pon (partner of numb)
- Psi (P-element somatic inhibitor)
- psq (pipsqueak)
- ptc (patched)
- pzg (putzig)
- rump (rumpelstiltskin)
- sdk (sidekick)
- shg (shotgun)
- sinu (sinuous)
- so (sine oculis)
- Src42A (Src oncogene at 42A)
- Tnks (tankyrase)
- Tollo (tollo)
- trn (tartan)
- wg (wingless)
- Wnt5 (Wnt oncogene analog 5)
- XNP (XNP)
